actinin binding (GO:0042805)
Homo sapiens, miEAA, GO Annotations indirect mature

microRNAs (193):
hsa-let-7a-5p hsa-let-7b-5p hsa-let-7c-5p hsa-let-7d-5p hsa-let-7e-5p hsa-let-7f-5p hsa-let-7g-5p hsa-let-7i-5p hsa-miR-1-3p hsa-miR-103a-2-5p hsa-miR-106b-5p hsa-miR-1207-3p hsa-miR-122-5p hsa-miR-122b-5p hsa-miR-1236-3p hsa-miR-124-3p hsa-miR-1244 hsa-miR-1247-3p hsa-miR-1250-3p hsa-miR-1261 hsa-miR-1277-5p hsa-miR-128-3p hsa-miR-1303 hsa-miR-1306-5p hsa-miR-130b-5p
hsa-miR-133a-3p hsa-miR-133a-5p hsa-miR-138-5p hsa-miR-139-5p hsa-miR-142-3p hsa-miR-144-3p hsa-miR-146a-5p hsa-miR-146b-5p hsa-miR-1470 hsa-miR-153-5p hsa-miR-155-5p hsa-miR-15a-5p hsa-miR-16-5p hsa-miR-17-5p hsa-miR-183-3p hsa-miR-186-5p hsa-miR-1909-3p hsa-miR-192-3p hsa-miR-193b-5p hsa-miR-197-5p hsa-miR-199a-3p hsa-miR-199a-5p hsa-miR-199b-3p hsa-miR-200b-5p hsa-miR-205-3p
hsa-miR-21-5p hsa-miR-216a-3p hsa-miR-24-3p hsa-miR-26a-5p hsa-miR-26b-5p hsa-miR-27a-3p hsa-miR-27b-3p hsa-miR-3074-5p hsa-miR-30e-5p hsa-miR-3125 hsa-miR-3129-5p hsa-miR-3132 hsa-miR-3134 hsa-miR-3145-5p hsa-miR-3149 hsa-miR-3150b-3p hsa-miR-3154 hsa-miR-3156-5p hsa-miR-3160-3p hsa-miR-3161 hsa-miR-3162-3p hsa-miR-3170 hsa-miR-3199 hsa-miR-320a-3p hsa-miR-324-5p
hsa-miR-339-3p hsa-miR-34a-5p hsa-miR-3529-5p hsa-miR-3606-3p hsa-miR-365a-5p hsa-miR-365b-5p hsa-miR-3681-3p hsa-miR-373-3p hsa-miR-379-5p hsa-miR-3916 hsa-miR-3919 hsa-miR-4255 hsa-miR-4267 hsa-miR-4269 hsa-miR-4284 hsa-miR-4300 hsa-miR-4315 hsa-miR-4436a hsa-miR-4451 hsa-miR-4452 hsa-miR-4453 hsa-miR-4458 hsa-miR-4482-3p hsa-miR-4500 hsa-miR-4514
hsa-miR-4534 hsa-miR-4538 hsa-miR-4640-5p hsa-miR-4650-3p hsa-miR-4659a-3p hsa-miR-4659b-3p hsa-miR-4667-3p hsa-miR-4689 hsa-miR-4692 hsa-miR-4710 hsa-miR-4722-3p hsa-miR-4726-5p hsa-miR-4742-5p hsa-miR-4753-3p hsa-miR-4758-3p hsa-miR-4784 hsa-miR-4797-5p hsa-miR-487b-5p hsa-miR-5000-3p hsa-miR-5008-3p hsa-miR-501-3p hsa-miR-502-3p hsa-miR-508-3p hsa-miR-513a-3p hsa-miR-513a-5p
hsa-miR-513c-3p hsa-miR-513c-5p hsa-miR-514b-5p hsa-miR-519d-5p hsa-miR-5572 hsa-miR-5591-5p hsa-miR-569 hsa-miR-587 hsa-miR-591 hsa-miR-599 hsa-miR-607 hsa-miR-6077 hsa-miR-6131 hsa-miR-6132 hsa-miR-642b-5p hsa-miR-6508-3p hsa-miR-6512-3p hsa-miR-6715b-5p hsa-miR-6720-5p hsa-miR-6722-3p hsa-miR-6726-5p hsa-miR-6727-3p hsa-miR-6737-3p hsa-miR-6737-5p hsa-miR-6747-3p
hsa-miR-6755-5p hsa-miR-6770-5p hsa-miR-6778-3p hsa-miR-6791-3p hsa-miR-6800-3p hsa-miR-6804-5p hsa-miR-6807-5p hsa-miR-6812-5p hsa-miR-6817-3p hsa-miR-6819-5p hsa-miR-6829-3p hsa-miR-6836-3p hsa-miR-6836-5p hsa-miR-6849-3p hsa-miR-6855-5p hsa-miR-6858-5p hsa-miR-6859-5p hsa-miR-6866-5p hsa-miR-6872-3p hsa-miR-6873-3p hsa-miR-6875-3p hsa-miR-6883-3p hsa-miR-6884-3p hsa-miR-6889-3p hsa-miR-6890-3p
hsa-miR-7-5p hsa-miR-7110-3p hsa-miR-7152-5p hsa-miR-7157-3p hsa-miR-7159-3p hsa-miR-7515 hsa-miR-767-5p hsa-miR-8052 hsa-miR-8057 hsa-miR-8082 hsa-miR-877-5p hsa-miR-9-3p hsa-miR-9-5p hsa-miR-920 hsa-miR-92a-3p hsa-miR-93-5p hsa-miR-96-5p hsa-miR-98-5p
